Disease: retinal detachment
Species: Caenorhabditis elegans
Database: Alliance of Genome Resources disease annotations
Description: Separation of the inner layers of the retina (neural retina) from the pigment epithelium. Retinal detachment occurs more commonly in men than in women, in eyes with degenerative myopia, in aging and in aphakia. It may occur after an uncomplicated cataract extraction, but it is seen more often if vitreous humor has been lost during surgery. (Dorland, 27th ed; Newell, Ophthalmology: Principles and Concepts, 7th ed, p310-12).
Identifier: DOID:5327
Synonyms: Retinal Detachments; Retinal Pigment Epithelial Detachment
Parent terms: is a retinal disease
Evidence codes: IEA electronic annotation

Associated genes (7):
- ced-3 (Cell death protein 3 subunit p17): marker via orthology, IEA based on Casp8 (Rno)
- csp-3 (Non-catalytic caspase homolog csp-3): marker via orthology, IEA based on Casp8 (Rno)
- dct-1 (NIP3 homolog): marker via orthology, IEA based on Bnip3 (Rno)
- egl-15 (Myoblast growth factor receptor egl-15;receptor protein-tyrosine kinase): marker via orthology, IEA based on Fgfr1 (Rno)
- lgg-2 (Protein lgg;Protein lgg-2): marker via orthology, IEA based on Map1lc3a (Rno)
- tpa-1 (Protein kinase C-like 1): implicated via orthology, IEA based on Prkcq (Mmu)
- wah-1 (Pyr_redox_2 domain-containing protein): marker via orthology, IEA based on Aifm1 (Rno)
